# ZNF605 (zinc finger protein 605)

Organism: Homo sapiens
Source: ChEA3 tissue library, upper GI
Content: genes co-expressed with the factor in samples of this tissue

Co-expressed genes (300):
ZPR1P1, ZNF785, MPV17L, KRTAP5-11, KNOP1P4, OLFM1, TMC3, CICP27, AC073135.8, CICP6, RP11-241F15.7, ROCK1P1, RP11-1281K21.1, CEP170, TPTEP1, HMGB1P21, PIK3R6, PABPC1P8, ZPLD1, DNAJC19P1, TCF7L2, CNGB1, CHORDC2P, RP11-820I16.2, PABPC1P7,
RP11-15H20.8, AC073069.2, ARID3B, PAPOLB, SULT4A1, BUB3, TRIM69, SUZ12P1, CARHSP1, IDI2, UCHL3, RP11-341N2.5, FAM163A, PHOX2B, CALCB, CHFR, SLC9A7, ANKRD20A3P, ACOT11, GLYATL1, TMEM178A, UPK1A, CNTNAP3, SEC16B, RIMS1,
RPS10P28, TAT, PTMA, PDPK1, FTCDNL1, TDH, DCP1A, RHEX, ALOX5, SRGAP3, TEKT4P2, NUDT3, SLIRP-OT1, ILDR1, ABCA9, SUGT1, RP11-141C7.2, MACROD2, EPB41L4A, PDE4B, RP11-795F19.5, VN2R3P, PARGP1, PFN1P4, CTNS,
ZNF717, BMS1P12, MYCL, FLRT1, ABCB1, FAM86HP, RPL7P53, MYOM3, CLASP2, DNAJC16, PTMAP1, HEATR5A, CMTM2, IQANK1, SLC25A30, TAS2R12P, ZC3H10, ZNHIT3, ZNF589, RPL21P132, CCPG1, RPL21P43, ZNF829, SMAD1, PCDHA10,
ZNF701, GTF2IP12, C2orf92, GOT1L1, SEMA6D, FGF13, VPS11, ZNF121, C4orf36, RP11-204M4.2, ST3GAL2, ADA2, RP5-1065J22.2, ARHGDIG, SRPK3, AC016909.2, CATSPER2, PTCH1, LMBR1L, LINC00680, SLC25A51, FMO6P, FCF1P6, ADAM5, DOC2B,
INPP5J, DEFB109D, PISD, CCDC61, MYADM, RTP1, AC005722.4, SLC35E3, CA5B, LRRC37A11P, SEL1L2, SHISA6, KCNJ13, CASP8AP2, AL365273.1, NKAPD1, FPGT-TNNI3K, PAIP2, CYP4F8, RP11-403I13.4, ANKRD30B, GFOD3P, KCNC4, SMURF2P1, MAPK6P2,
AC098826.5, ANKRD20A1, CCDC179, BICD1, RPL23AP53, CD99P1, FGF11, ART4, ACTL6B, DOCK10, RSPH3, APCS, RPSAP65, CTB-161M19.2, PLSCR2, CAMK1D, FAM90A1, FAM238A, OR6F1, ADGRE2, XKR4, KYNU, DBIL5P2, AC145212.1, RP11-848G14.2,
ACSM5, RP11-605P22.1, IPO5P1, IKZF3, RP11-184J23.2, NXNL2, CYP1A2, RP11-382B18.5, HLA-L, ATE1OSP, FXYD6-FXYD2, ZNF141, FAM221A, RP1-283E3.4, PRTG, C3orf85, MCF2L2, AF001550.9, DNAJB13, GOLGA8M, BMS1P21, IDS, FAM151A, MAP6, FAM219B,
ASB4, CRTC1, SCAMP1, MYBPC1, RP11-454P7.3, ZCCHC10, ARGFXP2, IGHGP, DEFB109B, CCND2P1, RP11-402G3.3, ACSM2A, CYP2G1P, CEACAM20, MAPDA, DRC11L, ZNF702P, SRRM3, CSPG4P5, ZFP90, DPPA2P4, ANKRD18CP, FSTL4, ANTXRLP1, RP11-132M7.2,
RPS6KA6, OOSP1, CAMK2A, ANTXRL, PRAC2, RP11-157L3.6, CRP, AC004381.8, NBPF5P, RNY4P13, FRG2KP, UMOD, ZNF518A, RBMY2CP, RBMY2DP, TRGV3, AC007389.1, AP005242.1, FAM90A12, TTN, CHST9, CTD-2285G11.1, RP11-702H23.2, PKD1L3, RP11-96A1.4,
AC007272.3, AC003958.1, KRT41P, RP11-1036E20.7, MYOT, OR5BK1P, RBMY2BP, PPP1R2P1, RP11-440I14.4, OR5BT1P, CYP4A26P, RP11-680E19.1, HHATL, TRGV1, RP11-231I13.2, RP11-23J9.6, WHR1B, CADM3, OR7E28P, TRGV4, AC114737.3, RP11-193F5.4, TMSB4XP6, RP11-403I13.9, TRBV27,
AQP2, RP11-84A14.6, RP11-15B24.3, RP11-58C22.1, RP11-369J21.13, IGKV1D-33, ACOT6, SFTA3, MT1DP, PGBD4P3, CTC-312O10.2, RP11-1221G12.2, SIGLEC22P, CA3, IMPA1P1, RP11-645C24.4, CH17-478G19.2, AC131097.4, AKR1C8, RP13-210D15.4, FBXL20, PARP4P3, RP3-511B24.5, BP-2171C21.2, GPR79P
